Organism: Sus scrofa
Source: Gene Ontology annotations
Aspect: cellular component
Evidence codes: IBA biological aspect of ancestor; IEA electronic annotation; ISS sequence or structural similarity

Genes annotated directly (5):
- PCYOX1 (prenylcysteine oxidase 1): part of, IEA
- APOE (apolipoprotein E): part of, IBA; IEA; ISS
- SELENOS (selenoprotein S): part of, IEA
- APOA1 (apolipoprotein A1): part of, IBA
- APOH (apolipoprotein H): part of, IEA

Genes annotated directly: part of, IBA; IEA (7):
APOA4, APOA5, APOB, APOC2, APOC3, APOC4, APOM

GO term: very-low-density lipoprotein particle
A triglyceride-rich lipoprotein particle that is typically composed of APOB100, APOE and APOCs and has a density of about 1.006 g/ml and a diameter of between 20-80 nm. It is found in blood and transports endogenous products (newly synthesized cholesterol and triglycerides) from the liver.
Identifier: GO:0034361
Synonyms: very-low-density lipoprotein complex; VLDL complex; VLDL particle
Parent terms: is a triglyceride-rich plasma lipoprotein particle
